BL4287 (PPP2R5A)
Homo sapiens, Harmonizome dataset NURSA Protein Complexes

Set type: protein complex
Association: protein-protein complex associations by identification of protein in complex recovered using IP-MS
Measurement: protein complex by immuno-precipitation followed by mass spectrometry

Genes (285):
ABCF1, ACTB, ACTC1, ACTL6A, AHCTF1, AHCY, ANKRD40, ANXA1, ANXA2, AP2B1, API5, ARFGAP3, ARID2, ARMC8, ASH2L, C4B, CBX8, CCAR1, CCAR2, CCNT1, CCT2, CCT4, CCT6A, CCT7, CCT8,
CDC5L, CEP170, CLASP1, CLASP2, CNOT1, CNOT10, COIL, COPZ1, CPSF6, CSTA, DBT, DCD, DDB1, DDX17, DDX19A, DDX21, DDX39A, DDX3Y, DDX46, DDX5, DDX52, DHX9, DIDO1, DKC1, DLAT,
DMAP1, DNM2, DSG1, DSP, DYNC1H1, DYNC1I2, DYNC1LI1, DYNC1LI2, EEF1A1, EEF1A2, EEF1G, EIF2S1, EIF4A1, EIF4A2, EIF4A3, EIF4G1, ELOA, EP400, EPB41L2, EPRS1, ERLIN2, EXOSC10, FBXO28, FEN1, FHL3,
FIP1L1, FIS1, FOXP4, GADD45GIP1, GATAD2A, GCN1, GID8, GOLGA2, GOLGA4, GTF2I, GTF3C2, H1-1, H1-10, H2AC8, H2BC10, HCFC1, HMBOX1, HNRNPA1, HNRNPD, HNRNPF, HNRNPH2, HNRNPK, HNRNPLL, HNRNPM, HNRNPR,
HNRNPU, HSP90AA1, HSP90AB1, HSP90B1, HSPA1B, HSPA5, HSPA6, HSPA8, HSPB1, HSPD1, ILF2, KHDRBS1, KIF23, KLF5, KPNB1, LAS1L, LMNA, LPIN2, LRCH1, LRRC45, LUC7L2, LUC7L3, LYZ, MAD1L1, MAD2L1,
MAGED2, MATR3, MDC1, MED4, MED8, MKI67, MKLN1, MMP3, MOCOS, MORC2, MRGBP, MSH2, MTA2, MYG1, MZT2B, N4BP1, NADK, NCOR1, NDRG1, NEDD1, NKIRAS2, NME7, NOP56, NPM1, NSUN2,
NTPCR, NUCLEOLIN, NUMA1, NUP153, NUP160, PABPC1, PARP1, PAXIP1, PBRM1, PCBP1, PCBP2, PDCD6IP, PDHX, PICALM, PKP3, PLOD3, PNO1, POLDIP3, POLR2H, PPP1CC, PRPF40A, PRPF8, PRRC2B, PTBP1, PUF60,
RAB3IL1, RACGAP1, RALGAPA1, RALGAPB, RANBP10, RANBP9, RANGAP1, RAVER1, RBBP4, RBM10, RBM14, RBM15, RBM25, RBM28, RBM39, RBMXL1, RCN1, RCOR1, RFC1, RFC2, RFC3, RFC4, RFC5, RIF1, RMND5A,
RPL11, RPL14, RPL18, RPL19, RPL21, RPL27, RPL27A, RPL29, RPL34, RPL35, RPL4, RPL7, RPL7A, RPL8, RPL9, RPLP0, RPLP1, RPLP2, RPRD2, RPS13, RPS17, RPS19BP1, RPS2, RPS27A, RPS3,
RPS4X, RPS4Y1, RPS8, RUVBL1, RUVBL2, S100A9, SEPTIN2, SEPTIN7, SEPTIN9, SFPQ, SKP1, SMARCA4, SMARCA5, SMARCC2, SNRPB2, SP1, SPTBN1, SRP14, SRRM2, SRRT, SRSF11, STAT3, TAF10, TARDBP, TBL1XR1,
TBL3, TLE3, TLE5, TMPO, TOP1, TOP2A, TOP2B, TRIM28, TRIP13, TRRAP, TUBA1B, TUBA3E, TUBA4A, TUBB, TUBB4B, TUBB6, TUBG1, TUBG2, TUBGCP2, TUBGCP3, TUBGCP4, TUBGCP5, TUBGCP6, U2AF1, VIM,
WDR26, WDR5, WNK1, WTAP, XPO1, YBX1, YEATS2, YWHAZ, ZC3H18, ZFR
